Organism: Homo sapiens
Source: Enrichr library Azimuth Cell Types 2021
Set type: marker genes of a cell type
Resource: https://azimuth.hubmapconsortium.org/

Genes (24):
- CCL5 (C-C motif chemokine ligand 5)
- CCR7 (C-C motif chemokine receptor 7)
- CD2 (CD2 molecule)
- CD3D (CD3 delta subunit of T-cell receptor complex)
- CD3E (CD3 epsilon subunit of T-cell receptor complex)
- CD8A (CD8 subunit alpha)
- CD8B (CD8 subunit beta)
- CLIC3 (CLIC family member 3)
- CRTAM (cytotoxic and regulatory T cell molecule)
- GZMA (granzyme A)
- GZMB (granzyme B)
- ID2 (inhibitor of DNA binding 2)
- ITGB1 (integrin subunit beta 1)
- LDHB (lactate dehydrogenase B)
- LEF1 (lymphoid enhancer binding factor 1)
- LGALS1 (galectin 1)
- LINC02446 (long independently transcribed non-coding RNA 2446)
- NKG7 (natural killer cell granule protein 7)
- NOSIP (nitric oxide synthase interacting protein)
- OXNAD1 (oxidoreductase NAD binding domain containing 1)
- RGS10 (regulator of G protein signaling 10)
- S100B (S100 calcium binding protein B)
- TCF7 (transcription factor 7)
- VIM (vimentin)

Gene set: CD8+ Naive T CL0000900
